Organism: Homo sapiens
Source: Harmonizome dataset GO Biological Process Annotations 2025
Set type: biological process
Association: gene-biological process associations from curated gene annotations
Measurement: association by literature curation

Genes (14):
CILK1 DYNC2H1 DYNC2I1 DYNC2I2 DYNC2LI1 DYNLL1 DYNLT2B IFT122 IFT140 IFT43 TTC21A TTC21B WDR19 WDR35

Gene list: intraciliary retrograde transport
The directed movement of large protein complexes along microtubules from the tip of a cilium (also called flagellum) toward the cell body, mediated by motor proteins. (Gene Ontology, GO_0035721)
Link: http://amigo.geneontology.org/amigo/term/GO:0035721
